Disease: Scleroderma
Species: Homo sapiens
Database: DisGeNET, all sources
UMLS: C0011644
Class: Disease or Syndrome

Score 0.3 or more (4):
LMNA, TNF, CSF3, XYLT2

Score 0.1 to 0.3 (14):
LBR PAH CLCNKB CCN2 HFE SMAD3 POLD1 SLC12A3 TGFB1 UROD UROS WRN LEMD3 SLC29A3

Score below 0.1, mostly text-mined (298):
COL1A2, HLA-DRB1, SS18L1, MMP1, CCL2, FBN1, FLI1, HGF, IL6, SPARC, TGFBR1, RNPC3, COL1A1, EDN1, FN1, IFNG, IL13, SMAD7, MAPK1, CAV1, HLA-DQB1, ICAM1, IL1B, PDGFRB, TLR4,
POLR3A, CYCS, RBM45, CD34, CENPA, CRK, MAPK14, CSF1, EDNRB, EGR1, ENG, EPHB2, FBL, ESR1, FGF2, GZMA, HLA-DPB1, HLA-DQA1, HLA-G, TNC, CCN1, IL2, IL10, ITGA5, SMAD2,
MMP3, MYBL2, PLAU, SRY, STAT4, TGFBI, TGFBR2, THBS1, TIMP1, TP53, VEGFA, AIMP2, TNFSF14, KL, GRAP2, HDAC5, AHSA1, POSTN, BTG3, DKK1, RNF19A, POLDIP2, DBA2, MIR196A1, MIR21,
ACR, ACP3, ADA, AKT1, ALDH3A2, ALOX5, ALOX5AP, ABCC6, BCL2, BCL6, BLM, BMP6, BMPR2, CAT, SERPINH1, CD247, MS4A1, CD44, CD69, CENPC, LTB4R, COL3A1, COMP, CSF2, NKX2-5,
CTLA4, CYP2B6, DECR1, DNAH5, DNASE1L3, DNMT1, EGF, EGFR, EGR2, EGR3, EIF2B1, EPHA1, ETS1, EZH2, PTK2B, FCGR2B, FKBP1A, FOXC1, FOXO3, FLII, FOLR2, FPR2, ACKR1, GEM, GLB1,
GTF2I, GYPA, HDC, HIF1A, HLA-A, HLA-B, HLA-DRB5, IFI16, IFNA1, IFNA13, IFNAR1, IL1A, IL3, IL4, IL13RA1, IL16, IL17A, ITGAV, ITGB3, KIR2DL2, KIR3DL1, KNG1, KRAS, KRT7, LGALS3,
LOX, LOXL2, SMAD4, MBD1, MECP2, MET, KITLG, MIF, MPO, MT3, MT-CO2, MYB, MYC, NOS3, DDR2, OXCT1, P2RX7, SERPINE1, PAK3, REG3A, PCBD1, PCM1, PDGFA, ENPP2, PGM1,
SERPINE2, PIK3CA, PIK3CB, PIK3CD, PIK3CG, PLAUR, PLOD2, EXOSC10, POMC, PPARG, PRKCA, PRKCB, PRKCD, MAP2K7, WNK3, PRTN3, PSMB6, PTGS2, RELA, S100A9, CCL5, SLC25A1, SP1, SPG7, SRF,
SRPK2, STAT3, STAT6, SYT1, TAC1, TAL1, TG, THY1, TIMP3, TNFAIP3, TNFRSF1A, TPO, CRISP2, TTN, TXN, VDR, YY1, FGF23, LTBP4, RTCA, PDE5A, TNFSF10, TNFRSF14, TNFRSF10B, ASAP2,
EIF2B4, EIF2B2, EIF2S2, COPB2, KLF4, UBE4A, PPIG, PLAA, TSIX, GDF15, EBI3, CEBPZ, ZMPSTE24, UBE4B, TNIP1, EMG1, TNFSF13B, UTP14A, MRPS30, PAPOLA, RNPS1, SPIN1, PDAP1, TUSC2, NID2,
SMG1, SIRT1, RBFOX2, POLR1A, ERAL1, DNAI1, DLL1, TBX21, ASAP1, CSAD, SCLY, KRT20, BANK1, MTPAP, CARMIL1, IFT122, SMURF1, MRTFA, SPG16, TRPV4, FBRS, GORASP1, SMURF2, WNK1, COL18A1,
TSSK1B, SPZ1, TSLP, PRRT2, CARD16, SLCO6A1, IL23R, PRSS55, DNAAF3, GSTK1, MIR130B, MIR150, MIR155, MIR17, MIR206, MIR29A, MIR17HG, MIR135B, MIR202, CCR2, C20orf181, KIR2DS2, MTCO2P12
